Organism: Homo sapiens
Source: Enrichr library Orphanet Augmented 2021
Set type: genes associated with a disease
Resource: http://www.orphadata.org/

Genes (101):
- ACTR1B (actin related protein 1B)
- ADD1 (adducin 1)
- APBB1 (amyloid beta precursor protein binding family B member 1)
- ARAP1 (ArfGAP with RhoGAP domain, ankyrin repeat and PH domain 1)
- ARHGEF18 (Rho/Rac guanine nucleotide exchange factor 18)
- ARSA (arylsulfatase A)
- ATG2A (autophagy related 2A)
- CASTOR1 (cytosolic arginine sensor for mTORC1 subunit 1)
- CD248 (CD248 molecule)
- COL18A1 (collagen type XVIII alpha 1 chain)
- COL6A2 (collagen type VI alpha 2 chain)
- DGCR2 (DiGeorge syndrome critical region gene 2)
- DGKQ (diacylglycerol kinase theta)
- EFEMP2 (EGF-like fibulin extracellular matrix protein 2)
- EML3 (EMAP like 3)
- EPHB6 (EPH receptor B6)
- FHIP1B (FHF complex subunit HOOK interacting protein 1B)
- FHIP2B (FHF complex subunit HOOK interacting protein 2B)
- FKBP8 (FKBP prolyl isomerase 8)
- GGT7 (gamma-glutamyltransferase 7)
- GNB2 (G protein subunit beta 2)
- HDAC11 (histone deacetylase 11)
- HDAC7 (histone deacetylase 7)
- HECTD3 (HECT domain E3 ubiquitin protein ligase 3)
- IDUA (alpha-L-iduronidase)
- IGSF8 (immunoglobulin superfamily member 8)
- IL11RA (interleukin 11 receptor subunit alpha)
- ITPKC (inositol-trisphosphate 3-kinase C)
- JMJD7 (jumonji domain containing 7)
- KLHL22 (kelch like family member 22)
- LDB1 (LIM domain binding 1)
- LHPP (phospholysine phosphohistidine inorganic pyrophosphate phosphatase)
- LMF1 (lipase maturation factor 1)
- LMF2 (lipase maturation factor 2)
- LRSAM1 (leucine rich repeat and sterile alpha motif containing 1)
- LZTR1 (leucine zipper like post translational regulator 1)
- MAN1B1 (mannosidase alpha class 1B member 1)
- MAP3K6 (mitogen-activated protein kinase kinase kinase 6)
- MAPK3 (mitogen-activated protein kinase 3)
- MED15 (mediator complex subunit 15)
- MEGF6 (multiple EGF like domains 6)
- MIB2 (MIB E3 ubiquitin protein ligase 2)
- MICAL1 (microtubule associated monooxygenase, calponin and LIM domain containing 1)
- MINK1 (misshapen like kinase 1)
- MXD4 (MAX dimerization protein 4)
- NAALADL1 (N-acetylated alpha-linked acidic dipeptidase like 1)
- NDST2 (N-deacetylase and N-sulfotransferase 2)
- NISCH (nischarin)
- NUCB1 (nucleobindin 1)
- PANK4 (pantothenate kinase 4 (inactive))
- PBXIP1 (PBX homeobox interacting protein 1)
- PFKL (phosphofructokinase, liver type)
- PGAP3 (post-GPI attachment to proteins phospholipase 3)
- PHF1 (PHD finger protein 1)
- PIK3IP1 (phosphoinositide-3-kinase interacting protein 1)
- PITPNM1 (phosphatidylinositol transfer protein membrane associated 1)
- PLCD1 (phospholipase C delta 1)
- PLD2 (phospholipase D2)
- PNPLA6 (patatin like domain 6, lysophospholipase)
- PPP2R5B (protein phosphatase 2 regulatory subunit B'beta)
- RGL2 (ral guanine nucleotide dissociation stimulator like 2)
- RNF31 (ring finger protein 31)
- RUSF1 (RUS family member 1)
- SCAP (SREBF chaperone)
- SCRN2 (secernin 2)
- SCYL1 (SCY1 like pseudokinase 1)
- SEPTIN9 (septin 9)
- SHISA5 (shisa family member 5)
- SLC12A4 (solute carrier family 12 member 4)
- SLC39A13 (solute carrier family 39 member 13)
- SLC44A2 (solute carrier family 44 member 2 (CTL2 blood group))
- SORBS3 (sorbin and SH3 domain containing 3)
- SPSB3 (splA/ryanodine receptor domain and SOCS box containing 3)
- ST6GALNAC6 (ST6 N-acetylgalactosaminide alpha-2,6-sialyltransferase 6)
- STARD3 (StAR related lipid transfer domain containing 3)
- STX5 (syntaxin 5)
- SUN2 (Sad1 and UNC84 domain containing 2)
- TAGLN (transgelin)
- TBC1D10A (TBC1 domain family member 10A)
- TECPR1 (tectonin beta-propeller repeat containing 1)
- THBS3 (thrombospondin 3)
- TNFSF12 (TNF superfamily member 12)
- TOM1 (target of myb1 membrane trafficking protein)
- TP53I13 (tumor protein p53 inducible protein 13)
- TRIM62 (tripartite motif containing 62)
- TRPC4AP (transient receptor potential cation channel subfamily C member 4 associated protein)
- TSC22D4 (TSC22 domain family member 4)
- USP20 (ubiquitin specific peptidase 20)
- VILL (villin like)
- VPS16 (VPS16 core subunit of CORVET and HOPS complexes)
- VPS51 (VPS51 subunit of GARP complex)
- WDTC1 (WD and tetratricopeptide repeats 1)
- YJU2B (YJU2 splicing factor homolog B)
- YPEL3 (yippee like 3)
- ZBTB17 (zinc finger and BTB domain containing 17)
- ZBTB22 (zinc finger and BTB domain containing 22)
- ZER1 (zyg-11 related cell cycle regulator)
- ZFYVE1 (zinc finger FYVE-type containing 1)
- ZNF513 (zinc finger protein 513)
- ZNF862 (zinc finger protein 862)
- ZSWIM8 (zinc finger SWIM-type containing 8)

Gene set: Leukonychia totalis ORPHA:2387
